GO0005220 inositol 1 4 5 trisphosphate sensitive calcium release channel activity
Homo sapiens, miEAA, miRWalk GO mature

microRNAs (13):
- hsa-miR-1226-3p
- hsa-miR-128-3p
- hsa-miR-23b-3p
- hsa-miR-32-5p
- hsa-miR-320a-3p
- hsa-miR-324-5p
- hsa-miR-335-5p
- hsa-miR-340-5p
- hsa-miR-424-5p
- hsa-miR-877-3p
- hsa-miR-92a-3p
- hsa-miR-935
- hsa-miR-96-5p
